Organism: Saccharomyces cerevisiae S288C
Source: Gene Ontology annotations
Aspect: molecular function
Evidence codes: EXP inferred from experiment; IBA biological aspect of ancestor; IDA direct assay; IEA electronic annotation

Genes annotated directly (4):
- DIT2 (putative cytochrome P450): enables, IDA PMID:29365103
- NCP1 (NADPH--hemoprotein reductase): enables, IDA PMID:27694803
- OYE2: enables, EXP PMID:7836424; IDA PMID:8454584; IEA; IBA
- OYE3: enables, IDA PMID:7836424; IEA; IBA

Further genes annotated to more specific terms (1):
ZTA1

GO term: NADPH dehydrogenase activity
Catalysis of the reaction: NADPH + H+ + acceptor = NADP+ + reduced acceptor.
Identifier: GO:0003959
Parent terms: is a oxidoreductase activity, acting on NAD(P)H
Child terms with annotated genes: quinone reductase (NADPH) activity (1)
